MED14
Homo sapiens, miEAA, miRTarBase mature

microRNAs (9):
- hsa-miR-4738-3p
- hsa-miR-510-3p
- hsa-miR-7844-5p
- hsa-miR-532-3p
- hsa-miR-6507-3p
- hsa-miR-27b-3p
- hsa-let-7b-5p
- hsa-miR-181b-5p
- hsa-miR-27a-3p
